Organism: Mus musculus
Source: miEAA, miRPathDB GO Biological process mature

microRNAs (6):
- mmu-miR-378a-3p
- mmu-miR-1960
- mmu-miR-509-5p
- mmu-miR-152-3p
- mmu-miR-148b-3p
- mmu-miR-148a-3p

microRNA set: positive regulation of natural killer cell mediated cytotoxicity
